Organism: Macaca mulatta
Source: Gene Ontology annotations
Aspect: biological process
Evidence codes: IBA biological aspect of ancestor; IEA electronic annotation; ISS sequence or structural similarity

Genes annotated directly (6):
- ESR1 (estrogen receptor 1): involved in, IEA; ISS
- GPER1 (G protein-coupled estrogen receptor 1): involved in, IEA; ISS
- MED1 (mediator complex subunit 1): involved in, IEA; ISS
- NR3C1 (nuclear receptor subfamily 3 group C member 1): involved in, IBA
- NR3C2 (nuclear receptor subfamily 3 group C member 2): involved in, IBA; IEA
- PGR (progesterone receptor): involved in, IEA; IBA

Genes annotated directly: involved in, IEA (13):
CALCOCO1 ESRRA ESRRB ESRRG NR2E3 PAQR7 PAQR8 PPARA PPARD RXRA RXRB RXRG UBE3A

Further genes annotated to more specific terms (28):
AR, C1H1orf116, CCDC62, CST11, DDX17, DDX5, ESR2, KDM3A, KDM4C, LOC722315, NCOA1, NEDD4, NKX3-1, PADI2, PARK7, PHB1, POU4F2, PPARGC1B, RHOXF1, RWDD1, SAFB, SRC, TMF1, TRIP4, UBR5,
WBP2, ZDHHC7, ZMIZ1

GO term: nuclear receptor-mediated steroid hormone signaling pathway
A nuclear receptor-mediated signaling pathway initiated by a steroid binding to an intracellular receptor of the nuclear receptor protein family, and ending with regulation of a downstream cellular process, e.g. transcription.
Identifier: GO:0030518
Synonyms: intracellular steroid hormone receptor signaling pathway
Parent terms: is a steroid hormone receptor signaling pathway; is a nuclear receptor-mediated signaling pathway
Child terms with annotated genes: estrogen receptor signaling pathway (13); androgen receptor signaling pathway (15); nuclear receptor-mediated corticosteroid signaling pathway (2); progesterone receptor signaling pathway (9)
